Organism: Homo sapiens
Source: miEAA, GO Annotations indirect mature

microRNAs (7):
- hsa-miR-4309
- hsa-miR-670-3p
- hsa-miR-4464
- hsa-miR-1238-3p
- hsa-miR-4653-3p
- hsa-miR-4748
- hsa-miR-3198

microRNA set: negative regulation of cell adhesion involved in substrate-bound cell migration (GO:0006933)
